Organism: Mus musculus
Source: Mouse Genome Informatics, Mammalian Phenotype annotations of single-gene genotypes

Genes whose perturbation gives this phenotype (2):
- Chst11 (carbohydrate sulfotransferase 11): Chst11<tm1a(KOMP)Wtsi>/Chst11<tm1a(KOMP)Wtsi>
- Sh3pxd2a (SH3 and PX domains 2A): Sh3pxd2a<tm1b(EUCOMM)Wtsi>/Sh3pxd2a<tm1b(EUCOMM)Wtsi>

Phenotype: abnormal eye muscle topology
abnormal position of eye muscles
Identifier: MP:0013845
Synonyms: abnormal eye muscle position
Parent terms: is a abnormal eye muscle morphology
